Gene list: Hemorrhage
Species: Homo sapiens
Database: Harmonizome dataset DisGeNET Gene-Disease Associations
Description: loss of blood from the vascular compartment to the exterior or into nonvascular body space as a result of rupture or severance of the blood vessels (Mammalian Phenotype Ontology, MP_0001914)
Link: https://www.disgenet.org/browser/0/1/0/C0585110
Set type: disease
Association: gene-disease associations curated from genetic association studies
Measurement: genetic association by data aggregation from genome-wide association and other genetic association studies

Genes (293):
GSTP1, GORASP1, GYPC, TMPRSS2, PON1, SKIC2, FCGR1A, BAG3, PRKRA, GNPTAB, HSPA4, NOX5, HAVCR2, DAG1, MRGPRX3, CAT, MYD88, USE1, PELI1, LAMP1, FOLR1, SEPTIN8, FZD4, PSMD4, ACAD8,
HM13, ZNF415, TLR4, CAPN2, ZNF197, RETREG1, TLR7, IL33, JAG2, POMC, CPVL, EIF4E, PLG, GTPBP1, TNF, GP5, MPO, PGA5, RUVBL1, NPC1, CASZ1, ACP2, CRP, PGA4, ITPA,
IL2RA, THBS1, CCL4L2, AZIN2, TMBIM4, ELANE, EEF1E1, SKIC3, AHSA1, IFNB1, STAU1, HLA-A, POLDIP2, IRF7, CLEC10A, ARHGEF5, RIGI, MAPK14, CBLL2, PRDM6, FOLR2, RILP, USP7, MRGPRX4, SH3BP5,
DISP1, GSR, MUL1, SYT1, TPI1, CASP9, SLC25A19, IRF9, MRC1, BCL2L10, ACTB, CFH, HAMP, NLRP3, OXER1, IL1B, MGAM, IVNS1ABP, HPSE, MT-CO2, TSG101, SDC1, IFNL3, DPAGT1, ATM,
GAS6, TPCN2, CDSN, AQP6, CAV1, CXCL8, KPNA5, HP, UROD, MPL, EIF5A, LAMTOR1, CCL3, TLR9, GALNT1, RBBP6, CCL4L1, F5, VAC14, IFI30, GZMB, TTC7A, SOCS1, TIMD4, NFKB1,
NUSAP1, ISG20, APEX2, DMP1, SERPINE1, TIMELESS, SIGLEC1, CRK, STX2, PIKFYVE, GPT, TRIM2, CCL5, CD34, HMOX1, ICAM1, HMGB1, PGA3, DDX3X, NAAA, VTN, PRKN, TM7SF2, TYRO3, TYROBP,
SARS1, GSTM1, WNK1, PTPN11, TGFB1, CP, IL6, LGALS1, TLR3, IRF1, TOP1, HSPA14, BST2, TFRC, ANO6, ANK2, NHS, ARTN, JUNB, IFNG, CYP2B6, ANPEP, TRIM33, RUVBL2, IFNA1,
HCST, CCL4, CDKN2C, IRF3, LAMP3, ALDH3A1, PTGS2, ARSF, AIMP2, UBE2I, HLA-B, STAT1, JUND, RELA, MERTK, MMRN1, SFTPD, ITGB3, GOLPH3, IFITM3, SMARCA1, SI, FUZ, STX1A, LAIR2,
HAVCR1, KPNA1, ALDH1A1, CCR5, MAPK1, CA2, PLAAT4, TLR8, IFNA13, ROBO3, TPPP2, ADIPOQ, CLEC4G, MAVS, PTPA, ESR1, FOXP3, CD24, MAFK, LSAMP, VCAM1, IFNA17, CD163, VHLL, RBM45,
HSPA5, SRSF1, CFL1, ALB, ANGPT1, HSPD1, SLC2A1, PDPN, SAA1, GPR151, GRAP2, MYH9, XRCC5, RNF19A, RLN3, F8, ABL1, GADL1, AGRP, CALCA, SMYD3, NTPCR, GP2, MYOM2, COL4A3,
IFIH1, CA1, HHAT, ZUP1, ITGA2B, IL31RA, SARS2, LGR6, IL10, NEDD4, HIF1A, ZC3HAV1, ANXA5, MCHR2, ICAM2, ATRAID, LNPK, MBTPS1, GPRC6A, IFNAR2, CCDC6, ERVW-1, IL18, F2, S100A10,
IL4, HLA-DRB1, CSF2, EGR3, IL34, FOSB, ISG15, TLR10, RAB11A, SLC17A5, SAA2, MRGPRX1, LPAR3, VEGFA, JUN, CD209, FOS, TRIM6
